# dynein heavy chain binding (GO:0045504)

Organism: Homo sapiens
Source: miEAA, GO Annotations indirect mature

microRNAs (275):
hsa-miR-8052, hsa-miR-548a-3p, hsa-miR-1301-3p, hsa-miR-6856-5p, hsa-miR-16-5p, hsa-miR-6727-3p, hsa-miR-619-5p, hsa-miR-3666, hsa-let-7g-5p, hsa-miR-7106-5p, hsa-miR-6893-5p, hsa-miR-508-5p, hsa-miR-1244, hsa-miR-6511a-5p, hsa-miR-4451, hsa-miR-496, hsa-miR-6516-5p, hsa-miR-454-3p, hsa-miR-3529-5p, hsa-miR-214-5p, hsa-miR-1289, hsa-miR-5583-5p, hsa-miR-34b-3p, hsa-miR-1234-3p, hsa-miR-4707-3p,
hsa-miR-4322, hsa-miR-6779-5p, hsa-miR-365a-5p, hsa-miR-302f, hsa-miR-548f-3p, hsa-miR-4793-3p, hsa-miR-186-3p, hsa-miR-4760-3p, hsa-let-7a-5p, hsa-miR-1227-3p, hsa-miR-4265, hsa-miR-4487, hsa-miR-4715-3p, hsa-miR-383-3p, hsa-miR-6811-3p, hsa-miR-455-3p, hsa-miR-30c-2-3p, hsa-miR-4703-3p, hsa-miR-93-5p, hsa-miR-6514-5p, hsa-miR-32-5p, hsa-miR-23c, hsa-miR-425-3p, hsa-miR-4789-5p, hsa-miR-221-3p,
hsa-miR-335-5p, hsa-miR-519b-3p, hsa-miR-582-5p, hsa-miR-106b-5p, hsa-miR-101-3p, hsa-miR-519d-3p, hsa-miR-149-3p, hsa-miR-520c-3p, hsa-miR-4768-3p, hsa-miR-548j-3p, hsa-miR-30c-1-3p, hsa-miR-6776-3p, hsa-miR-548t-3p, hsa-miR-92a-3p, hsa-miR-450a-1-3p, hsa-miR-6883-5p, hsa-miR-485-5p, hsa-miR-548ap-3p, hsa-miR-5186, hsa-miR-548x-3p, hsa-miR-4728-5p, hsa-miR-17-5p, hsa-miR-519c-3p, hsa-miR-183-3p, hsa-miR-8064,
hsa-miR-8485, hsa-miR-4458, hsa-let-7d-5p, hsa-miR-302b-3p, hsa-miR-3135a, hsa-miR-1247-3p, hsa-miR-6785-5p, hsa-miR-4259, hsa-miR-6758-5p, hsa-miR-4731-5p, hsa-miR-219b-3p, hsa-miR-4252, hsa-miR-27a-3p, hsa-miR-6720-5p, hsa-miR-6851-5p, hsa-miR-181b-5p, hsa-miR-4295, hsa-miR-4722-5p, hsa-miR-520g-3p, hsa-miR-650, hsa-miR-602, hsa-miR-3606-3p, hsa-miR-3064-3p, hsa-miR-6499-3p, hsa-miR-6884-5p,
hsa-miR-1302, hsa-miR-4309, hsa-miR-3122, hsa-miR-513c-3p, hsa-miR-3189-3p, hsa-miR-580-5p, hsa-miR-6837-3p, hsa-miR-4715-5p, hsa-miR-887-5p, hsa-miR-362-3p, hsa-miR-3913-5p, hsa-miR-513a-5p, hsa-miR-8076, hsa-miR-365b-5p, hsa-miR-194-5p, hsa-miR-7-5p, hsa-miR-548at-5p, hsa-miR-1976, hsa-miR-363-3p, hsa-miR-106a-5p, hsa-miR-3614-5p, hsa-miR-3612, hsa-miR-550b-2-5p, hsa-let-7c-5p, hsa-miR-324-5p,
hsa-miR-5589-5p, hsa-miR-4695-5p, hsa-miR-759, hsa-miR-23a-3p, hsa-miR-539-5p, hsa-miR-4296, hsa-miR-301b-3p, hsa-miR-3613-3p, hsa-miR-20b-5p, hsa-miR-665, hsa-miR-512-3p, hsa-miR-4500, hsa-miR-1827, hsa-miR-6500-3p, hsa-miR-299-3p, hsa-miR-520d-3p, hsa-miR-1910-3p, hsa-miR-548ar-3p, hsa-miR-212-5p, hsa-miR-651-3p, hsa-miR-6807-3p, hsa-miR-4802-5p, hsa-miR-526b-3p, hsa-miR-510-5p, hsa-miR-6799-5p,
hsa-miR-139-3p, hsa-miR-7847-3p, hsa-miR-6513-5p, hsa-miR-329-3p, hsa-miR-3924, hsa-miR-19b-3p, hsa-miR-216a-3p, hsa-miR-6771-5p, hsa-miR-26b-5p, hsa-miR-217-5p, hsa-miR-548am-3p, hsa-miR-4722-3p, hsa-miR-130a-3p, hsa-miR-7977, hsa-miR-6746-5p, hsa-miR-130b-3p, hsa-miR-940, hsa-miR-412-3p, hsa-miR-6847-3p, hsa-miR-1-3p, hsa-miR-5011-3p, hsa-miR-548aq-3p, hsa-miR-548az-3p, hsa-miR-558, hsa-miR-3689b-3p,
hsa-miR-1285-5p, hsa-miR-377-5p, hsa-miR-30a-5p, hsa-miR-6744-5p, hsa-miR-150-5p, hsa-miR-655-5p, hsa-miR-3689c, hsa-miR-3129-3p, hsa-miR-21-5p, hsa-miR-3198, hsa-miR-555, hsa-miR-4740-3p, hsa-miR-7703, hsa-miR-3199, hsa-miR-5583-3p, hsa-miR-6089, hsa-miR-6808-5p, hsa-miR-92b-3p, hsa-miR-548aa, hsa-miR-6767-3p, hsa-miR-25-3p, hsa-miR-548ah-3p, hsa-miR-32-3p, hsa-miR-7160-5p, hsa-miR-302c-3p,
hsa-miR-373-3p, hsa-miR-1279, hsa-miR-4298, hsa-miR-6880-5p, hsa-miR-192-5p, hsa-miR-302a-3p, hsa-miR-513a-3p, hsa-miR-181c-5p, hsa-miR-4478, hsa-miR-372-3p, hsa-miR-7107-5p, hsa-miR-6754-3p, hsa-miR-6506-5p, hsa-miR-5187-5p, hsa-miR-6849-3p, hsa-miR-4649-3p, hsa-miR-23b-3p, hsa-miR-3664-3p, hsa-miR-500a-3p, hsa-miR-6512-3p, hsa-miR-3148, hsa-miR-302d-3p, hsa-miR-6747-3p, hsa-miR-6086, hsa-miR-6134,
hsa-miR-6788-5p, hsa-miR-3929, hsa-let-7e-5p, hsa-miR-367-3p, hsa-miR-548e-3p, hsa-miR-520b-3p, hsa-miR-144-3p, hsa-miR-5579-5p, hsa-miR-27b-3p, hsa-miR-298, hsa-miR-19a-3p, hsa-miR-6721-5p, hsa-miR-4294, hsa-miR-766-3p, hsa-miR-3689d, hsa-miR-3689a-3p, hsa-miR-302e, hsa-miR-767-5p, hsa-miR-4650-3p, hsa-miR-98-5p, hsa-miR-130a-5p, hsa-miR-3681-3p, hsa-miR-520a-3p, hsa-miR-1273h-5p, hsa-miR-548av-3p,
hsa-miR-301a-3p, hsa-miR-6077, hsa-miR-4452, hsa-let-7f-5p, hsa-miR-379-5p, hsa-miR-520h, hsa-miR-548ae-3p, hsa-miR-4433a-3p, hsa-miR-20a-5p, hsa-miR-4680-3p, hsa-miR-30b-3p, hsa-miR-6514-3p, hsa-miR-548aj-3p, hsa-miR-4425, hsa-miR-6728-5p, hsa-miR-520e-3p, hsa-miR-181d-5p, hsa-miR-154-5p, hsa-miR-181a-5p, hsa-let-7i-5p, hsa-let-7b-5p, hsa-miR-128-3p, hsa-miR-519a-3p, hsa-miR-3160-3p, hsa-miR-6780a-5p
